Organism: Homo sapiens
Source: Enrichr library BioPlex 2017
Set type: proteins that physically interact with the named protein or belong to its complex
Resource: http://bioplex.hms.harvard.edu/

Genes (26):
- GLMP (glycosylated lysosomal membrane protein)
- MTHFR (methylenetetrahydrofolate reductase)
- GNG3 (G protein subunit gamma 3)
- RD3 (RD3 regulator of GUCY2D)
- TMEM185A (transmembrane protein 185A)
- RNF123 (ring finger protein 123)
- ISG20 (interferon stimulated exonuclease gene 20)
- BIRC2 (baculoviral IAP repeat containing 2)
- SDC1 (syndecan 1)
- CCNL2 (cyclin L2)
- FYTTD1 (forty-two-three domain containing 1)
- DMWD (DM1 locus, WD repeat containing)
- GJB7 (gap junction protein beta 7)
- EPHA4 (EPH receptor A4)
- DCAF10 (DDB1 and CUL4 associated factor 10)
- GLRX3 (glutaredoxin 3)
- RNASE3 (ribonuclease A family member 3)
- DAAM1 (dishevelled associated activator of morphogenesis 1)
- FAM171A2 (family with sequence similarity 171 member A2)
- P2RY8 (P2Y receptor family member 8)
- NUFIP1 (nuclear FMR1 interacting protein 1)
- ACBD7 (acyl-CoA binding domain containing 7)
- SLC25A41 (solute carrier family 25 member 41)
- PCDHGC3 (protocadherin gamma subfamily C, 3)
- HOXB5 (homeobox B5)
- MED21 (mediator complex subunit 21)

Set: GNAZ
